microRNA: mmu-miR-24-3p
Species: Mus musculus
Database: DIANA-TarBase v9

Targets supported by HITS-CLIP (2659):
Pigm Ube4a Hdgfl3 Slc4a7 Ubr3 Ppp1r15b Rnf181 Numa1 Rnf157 Tmem123 Rab3ip Elf4 Pdp2 Trp53 Pcnx4 Ankra2 Foxo4 Mrpl33 Adamts6 Rbbp6 Cbx5 Maz Hdac7 Zbed6 Chic2
Twsg1 Dbf4 Nfkb1 Smug1 Nrdc Fkbp8 Ehhadh Cdon Pcgf3 Gnl1 Cyth3 Pnisr Glg1 Surf4 Gnb1 Ccnb2 Laptm4b Fbxo40 Me2 Gorasp1 Ppan Med7 Nuf2 Ctcf Elf1
Rap2c Msi2 Tspan14 Msn Pnpla2 Eprs1 Rc3h1 Tigar Dpp9 Hdlbp Kmt5c Tapt1 Rgs2 Slc22a5 Mast4 Cbx4 Usp22 Phlpp2 Cnot6 Bcl2l13 Arhgap35 Cdk12 Plk1 Mbd2 Sfxn2
Cdv3 Pdpr Dr1 Cd5 Sh3bgrl3 Rgp1 Gga2 Pcsk6 Cdh13 Trmt6 Adam10 2310061I04Rik Ipo11 Bad Med14 Rhpn2 Kdm5a Lcmt2 Pak2 Cxadr Tmf1 Ero1a Smarcc2 Derl1 Tle3
Klhl23 Gmppb Pycr3 Hectd4 Foxred2 Ankhd1 Nfxl1 Cenpt Creb1 4930523C07Rik Efcab14 Ssh1 Samd8 Slc9a6 Mtr Zfp692 Fpgt Asxl1 Zfp207 Gcfc2 H2bc14 Atp6v1e1 Rela Coro1a Ezh2
Capzb Cyth2 Agfg1 Cst7 Usp38 Fam219a Jmy Eno3 Ankrd11 Sh3glb1 Arhgap25 Rapgef2 Sema4b Itk Gnpat Rbp7 Kansl1 Palld Map4k2 Hmbox1 Clybl Ier5l Tex30 Dbnl Sptbn1
Prc1 Dcaf10 Caprin1 Lox Myo1g Kif21b Irf6 Tram2 Gzf1 Gramd4 Tent5a Rbx1 Ggta1 Zfp266 Ppp1r12c Gbp2 Ppp3cb Mob1a Ccdc50 Exoc1 Laptm5 Atm Arl5b Rab10 Ralgapa1
H2-T24 Snx7 Ccdc71l Atp11b Gne Usp7 Eri2 Foxn2 Armh3 Dhx36 Ddx6 Bcl6 Noc4l Il24 Cyp51 Rps20 Cox7a2 Stx18 Gabarap Usf2 Ephx1 Speg Elmo1 Stx16 Slc39a7
Mrps22 Slc25a36 Pafah1b3 Tnpo1 Uba1 Thada Cep20 Wdhd1 Lnpk Atxn1l Crip1 Dennd5a Mzt1 Slco3a1 Larp4b Itpr3 Ripk1 Uba6 Ubr4 Bak1 Ttyh3 Deaf1 Mon2 Cox5a 5031439G07Rik
Rusc2 Ifitm3 N4bp2 Med13 Laptm4a Ppp6r3 Gata3 Iars1 Cmtm4 Igf1r Ddx3x Plekhh1 Zmiz1 Kank3 Rxrb Nrip1 Iffo2 Cldn12 Zfp24 Slc17a7 Gypc Zdhhc5 Tm9sf3 Tbc1d10a Smyd3
Tmem11 Snx18 Adprh Slfn5 Obscn Rev1 C1ql3 Ube2r2 Met Nudt16l1 Lyst Atad1 Wfs1 Celf2 Ckb Rer1 Fam53c Ifi47 Ssr1 Vegfa Pik3ip1 Marchf9 Smg1 Slc9a1 Hnrnpa0
Cblb Tgoln1 Tor1aip2 Ehbp1l1 Prdx3 Dusp2 Exoc6 Stc2 Mllt6 Prr33 Pfdn5 Ap2a1 Med20 Agpat5 Nfil3 Tsr1 Dcaf7 Zfp217 Azin1 Sptlc1 Xpo1 Ccdc25 Iws1 Lpcat3 Unc13b
Phf6 Taf8 Nphp3 Bltp2 Pik3r5 Vav2 Tmem65 Susd6 Copa Mgat1 Gbf1 Ubap2l Peak1 Chd2 Ythdf1 Insig1 Ldha Fhip2a Eeig1 Cspp1 Syap1 Dbt Dcun1d5 Ythdf3 Rnf38
Pkm Ddx39a Rsbn1l Rab11fip3 Sppl2a Impdh1 Dennd3 Epc2 Bod1l Plagl2 Fbxl14 Kpnb1 Chd8 Rnh1 Ipo5 Hnrnpm Atp1b1 Rab35 Espl1 Imp4 Las1l Piga Ampd3 Nucleolin Ogt
Blmh Dgkq Zcchc2 Cox6b2 Nemp1 Usp3 Usp47 Xpo6 Adipor1 Snap29 Tsc22d2 Wac Acox1 Tiparp Ube2b Mlec Chka Gabpb2 Spg21 Kdm7a Adissp Tomm40 Zmym2 Usp20 Cav2
Scoc Coro1c Sf3a2 Cct7 Decr1 Mapk7 Fahd1 Tex2 Ywhag Hells Cad Plcxd2 Ell2 Cbl Chp1 Sv2a Ppp2r5a Fam120b Rarg Fundc2 Cnst Lrrc59 Hapstr1 Polr3c Lipe
Slc25a13 Ccar1 N4bp2l2 Slc12a9 Uqcrc2 Canx Jup Pptc7 Ndufs7 Ankrd12 Mdm4 Ubqln1 Vps11 Pan2 Hadha Fam168b Pkmyt1 Gigyf2 Nudt22 Zzef1 Gnb4 Clp1 Gnptab Tkt Pa2g4
Acbd4 Cdc14b Smarcc1 Oga Bptf Gpd2 Sik1 Lck Sh2b1 Khsrp Pygb Hddc2 Smg7 Rnf115 Trappc4 Myc Pdha1 Ggnbp2 Eed Pcid2 Zfp607a Stx17 Edc4 Rfx3 Lars1
Btla Itgb7 Cmas Helz Arl15 Ldlrap1 Hsf2bp Ncapd3 Hivep2 Hibch Leng8 Avl9 Atxn7l3b Mtdh Sept2 Btbd7 Acadvl Dynll2 Myadm Stard7 Pik3cd Stag1 Klf2 Mlf2 Sec24a
Ccnf Socs3 Arhgap21 Pigg Rabac1 Gm21970 Nck1 Dnajb5 Klc1 Arpc1a Tnik Dtnb Ift20 Crebl2 Ctr9 Hectd2 Klf6 Kdm6b B4galnt1 Scamp1 Fnbp1 Serbp1 Eif3c Ammecr1l Slc44a1
Hsp90ab1 Ahcyl2 Sdf2 Mfn1 Cdk6 Bms1 Tet2 Zer1 Ppm1a Pank1 Zdhhc8 Gid8 Abhd17a Tnrc6b Adam19 Bnip2 Sra1 Zfp397 Frs2 Agpat1 Slc72a1 Gtf3c1 Stau1 Piwil2 Lmtk2
Serpinf1 Wnk1 Selenop Aldh3a2 Dag1 Ly6a Naa40 Eif4g3 Rpap1 Pdhx Srebf1 Ezh1 Naa50 Grb2 Pim3 Gna13 Bag1 Rtcb Med8 Pacsin2 Zfp703 Wdr81 Snx30 Cbx2 Sun1
Lims1 Pdcd1 Atrx Cct3 Prpf38b Tpp2 Prr12 Rexo4 Nmt1 Cltc Ppp1r13b Ubr5 Myb Smcr8 Rfx1 Hnrnph2 H1f5 Zmym6 N4bp1 Mrpl3 Bag3 Ssu72 Naa35 Sorbs1 Ppp1r3a
Spint2 Csrnp1 Pepd Znfx1 Trim25 Kbtbd3 Atxn1 Actn2 Irf2bpl Ugcg Pam16l Adck5 Zap70 Cand1 Tnfsf8 Med17 Naxe Slc35e2 Git2 Tex261 Chmp4b Diaph1 Stat3 Tbcd Arrdc3
Epg5 Epm2aip1 Srebf2 Nae1 Zdhhc21 Ifih1 Strip2 Cysltr1 Fryl Samd4b Ptprcap Ascc3 Dhx58 Cops4 Antxr2 Gpr146 Lrtm1 Elp3 Anks1 G2e3 Cd28 Amigo1 Irak1 Pom121 Vav1
Jade1 Ehmt1 Stap1 Mtmr1 Cdt1 Zbtb41 Myh7 Tbpl1 Slc71a2 Itgb1 Atp2b1 Usp24 Pigo mt-Nd5 Pmepa1 Setdb2 Smc2 Zfc3h1 Zik1 Tmpo Vsir Rora Rprd2 Lratd1 Calm1
Dab2ip Arhgap30 Fnbp4 Slc35a3 Hspg2 Ppme1 Cops2 Sesn1 Irf4 Smyd5 Srek1 Bbc3 Cenpf Yy1 Zfp764l1 Cap1 Mrps31 Tmem161b Lclat1 Lrba Ash2l Fam53b Hes1 Anapc5 Ttc39b
Stk17b Pitpnm2 Wdr18 Trappc3 Sdhb Mmp11 Spindoc Alyref Psmb4 Inpp4b Dock11 Hsf1 Raph1 Setx Cdc34 Chsy1 Ift70b Sik3 Daam1 Gpam Ogdhl Hcfc1 Marcks Atad2 Dennd6a
Nup88 Siah1a Mt1 Dhcr7 Zfp800 Bri3 Mfsd8 Scd2 Acap2 Eif4a2 Il2ra Pea15a Myl2 Fasn Fyco1 Manf Npat Ncaph Setd7 Snx12 Dsp Rfx5 Sacs Golga3 Ltb
Mthfsl Cct5 Upf1 Ik Slain2 Ripk2 Ctsd Npepps Pi4kb Mlycd Tax1bp1 Dicer1 Ndufs4 Gls Brca1 Xpo7 Cdkn1b Arid2 Abcb9 Rasa1 Kdelr2 Abca1 Tmem184b Abhd18 Aplp2
Gnai3 Phf21a Clptm1 Ppp4r3b Hk1 Rhbdl1 Ptar1 Aldh7a1 Irs2 Txndc12 Aff4 Depdc1b Nde1 Dnajb12 Maml2 Mpdu1 Fis1 Pbrm1 Spacdr Sorbs2 Sf3b2 Pgap4 Marf1 Asxl2 Panx1
Adpgk Tmem86a Dync1li1 Mcl1 Nkapd1 Dusp1 Gtpbp2 Eif4e2 Gpr183 Pfn1 Stub1 Psen1 Wdr26 Myom1 Ube2z Rbm18 Rad21 C9orf72 Thoc7 Leo1 Siah1b Gnl3l Skida1 Zfp91 Hmg20b
Wdr11 Bcorl1 Ino80d Tcf4 Rnf149 Atox1 Pdlim1 Usp28 Tlk1 Qrich1 Snx9 Micos13 Mfn2 Dennd11 Jade2 Srgap3 Noazfp Pitpnm1 Sub1 Klhl28 Camk2d Twf2 Slc5a3 Frmd8 Tnks
H2-Aa Top2a Rmi2 Rnf2 Tbc1d15 Dynlrb1 Tspan5 Ankrd52 D16Ertd472e Fam199x Tmem131l Afdn Rpap2 Cited2 Stk40 Rac1 Thsd7a Zfp521 Man1a2 Arid1b Rock2 Tpr Wapl Elf2 Heca
Gch1 Braf Eapp Kif20b Noct P2ry1 Copz1 Hgsnat Pole Ptp4a3 Fadd Stard3nl Atp5f1b Plcb3 Casd1 Rala Dync1h1 Pcgf5 2510009E07Rik Zswim7 Hic2 Ak2 Serinc3 Cep55 Rnf11
Ppp5c Mtpn Erlin2 Kansl3 Msrb1 Hip1 Top1 C1qtnf12 Cxxc1 Hbegf Tfdp2 Maf Mreg Smyd2 Adora2a Smc3 Pafah1b1 Khdc4 Zng1 Mat2b Ganc Rtn4 Ccny Cd47 Pnrc1
Tigit Nod1 Sos2 Nusap1 Adamtsl4 Slc35b1 Asb7 Raf1 Lsm12 H2bc4 Aebp2 Sec63 Mtmr6 Khdrbs1 S1pr4 Usp32 Nfatc1 Gtf2e1 Sting1 Atp1a2 Nsd3 Abhd4 Ccne2 Gm49378 Mprip
Myo18b Stat2 Dhx40 Synj1 Rnf19a Kat7 Pecam1 Arid1a Txndc5 Zeb2 Ctla4 Wdr13 Zfp296 Man2b1 Ciapin1 Lsm14a Cul2 Ap5b1 Erbb2 Nol6 Hnrnpdl Ccdc47 Phactr2 Ints10 Apeh
H2bc11 Szrd1 Itgav Egr3 Csde1 Zfp26 Fbxl20 Sec14l1 Otud7b Etf1 Nfic Kif1b Midn Triobp Arl6ip5 Zfp7 Fam20c Gata6 Mettl9 Ankrd17 Xtbd1 Col4a1 Bltp3a Erbin Ice1
Nampt Tmc6 Ube3a Capn15 Lamb2 Fkbp15 Mfsd6 Il4 Thoc5 Itm2b Vamp3 Notch1 Kmt2b Dlst Ppip5k2 Fpgs Ece1 Peds1 E2f8 Nrf1 Tgfbr2 Gcn1 Foxp1 Crcp Maea
Cd74 Itga7 Rab3gap1 Gm45713 Ikbke Flnc Furin Trim63 Smad2 Slc38a1 Nrarp Slc25a15 Rpl6 Trib1 Sack1d Kntc1 Slc33a1 Zfpm2 Hspa4l Ets1 Glyr1 Zfp408 Ncapd2 Naa15 Dnajc8
Myh9 Svil Ctbp1 Creb3l2 Fbxo3 Bnip3l Baz2a Msl1 Jak1 Tsg101 Map3k5 Zfp35 Plekhm1 Neu1 Dpm3 Siah2 Tmem268 Pprc1 Dlg1 Lypla2 Rsf1 Dym Tmem167 Lama5 Ptpn11
Il2rg Traf1 Lonp1 Plaat3 Zfp609 Map3k11 Rc3h2 Rac2 Carmil2 Krit1 Actr2 Ube2a Spred2 Gse1 Tmem131 Elp5 Pim2 Gskip Mxd1 Dnm2 Ralgapa2 Rab5c Rad51b Paf1 Ppp1r10
Eloa Arhgap17 Susd1 Nup210 Trap1 Satb1 Gfm1 Herpud1 Rlim Txnip Cars2 Phf2 Mindy2 Zfyve26 Snx13 Pbk Ccsap Zc3h7a Lars2 Nit2 Arid5b Hectd1 Map3k1 Zc3h12d Slc52a2
Usp37 Ogfod2 Stat6 Slk Gucy1a1 Ccnc Ube2v2 Fam78a Prcc Cdk16 Eif3f AB124611 Mtmr14 Ubtf Socs6 Ahctf1 Eif4ebp2 Pitpnc1 Zfp106 Ppp4r1 Nr1h2 Cog6 Tnpo3 Septin2 Get3
Lpl Mogs Plod2 Pld2 Ube2c Gimap7 Nop14 Eif5b Colgalt1 mt-Nd1 Ip6k1 Eif2ak1 Nrbp1 Chd9 Foxn3 Tubb5 Dot1l Alkbh5 Bag6 Cytip Cpeb4 Sf3b1 Rps6ka5 Rhbdd2 Ccdc126
Hk2 Casp6 Stim2 Fbxo32 Hjurp Rdx Itgal Hspa5 Gask1a Dpcd Zfp770 Per1 Lcp1 Fam193b Macroh2a1 Eps15 Cmtm6 Chordc1 Esf1 Ankrd37 Selenoh Gtf2i Dusp6 Sptlc2 Tial1
Rps6ka1 Med26 Usp34 Luc7l Kmt2e Gorab Lbr Smad4 Lzic Acly Mad1l1 Anp32e Purb Med12 Cnot1 Ubp1 Lrrc2 Desi2 Nup62 Crebbp Senp5 Hipk1 Adar Tfam Slc7a1
Ap1s1 Kank2 Vps13a Arf3 Crybg1 Pygm Tpx2 Eng Tuba4a Sirt2 Dhx57 Prpf4b Mbnl1 Baz2b Snx27 S1pr2 Csnk1d Snrnp40 Nup93 Eef1e1 Snrk Fech Ubr1 Rps3 Sec23b
Apobec3 Tshz1 Pde4d Tbl1xr1 Ss18l1 Sacm1l Ddi2 Isg20l2 Ppp1r12b Smc5 4921524J17Rik Lemd2 Adsl Ppip5k1 Sephs2 Edem3 Mroh1 S1pr1 Eif2s1 Hnrnpk Nfatc3 Exoc6b Fam133b Anapc4 Rcc2
Med6 Ube2k Ikzf3 Snapc5 Atp13a2 Gtf3c2 Tmem230 Maff Gtf2h2 Fitm2 Ngrn Hif1an Nosip Timp2 Nploc4 Pde3b Mms22l Herc1 Sec11a Ndufb2 Mthfd2 Spop Tpm3 Ap1ar Jcad
Sys1 Col4a2 Oas3 Klhl15 Abhd13 P4ha1 Cdc27 Yap1 Flnb Ralbp1 Pnn Mbnl2 Ncoa3 Mcfd2 Zbp1 Dars1 Clcn3 Hspa9 Il12rb2 Eomes Men1 H3f3b H2ax Spred1 Il10rb
Ube3c Smchd1 Tubb4b Commd9 Arf1 Trappc13 Mast2 Chmp1b Orai2 Fndc3a D030056L22Rik Epas1 1110002E22Rik Dhx9 Tmem70 Rreb1 Hus1 Crebrf Wdr82 Cct4 Zfp40 Rnf14 Tmem186 Fhip1b Golga4
Csnk1g2 Atp2a2 Plxna1 H2bc13 Anxa5 Dcakd Keap1 Dna2 Ifi27l2a Fkbp11 Arhgef12 Wiz Uck2 Tnfrsf8 Mfap3 Polr2a Sfr1 Ccs Hnrnpll Mydgf Ciao1 Ccng1 Virma 5730455P16Rik Rev3l
Trps1 Lef1 Setd1a Tbc1d17 Plin3 Myo9b Maml1 Prr14l Vps25 Ogfr Arhgdia Son Ucp2 Csk Fam120a Ube2j1 Tet3 Ddx17 Samhd1 Dennd1b Srd5a1 Rimoc1 Nagk Pms2 Bltp1
Ints5 Nup50 Unc119 Rnf138 Opa1 Rpusd2 Cish Cul1 Dzip3 Ralgapb Cdin1 Tbc1d14 Hnrnpul2 Helz2 Asb4 Ssbp2 Agfg2 Cct6a Sspn Slc35b3 Birc3 Atmin Mxd4 Slc38a10 Lnpep
Kcnq5 Nifk Nono Nsmce4a Tex264 Isca1 Vdac1 Cxcr4 Bmpr2 Kbtbd6 Glis1 Galm Flot1 Zfp788 Dcaf8 Prr36 Zdhhc18 Gramd1b Snip1 Sdad1 Kat6a Atp11a Rab11fip2 Mtcl2 Synj2bp
Rassf3 Mga Nxn Efr3a Mycbp2 Rgs16 Hmgcs1 Copg2 Arl13b Stat5b Id2 Ssr3 Phf3 Dgkz Rpn2 Ssb Pon3 H2-Eb1 Cyb561d1 Ahnak Cog3 Fbxo33 Zfp654 Pdp1 Zfp592
Lgals3 Spart Dop1b Med25 Ly6c1 Usp14 Naif1 Mcm6 Huwe1 Cdc42se1 Mcmbp Trak2 Trmt5 Gpr132 Rnf13 Crk Mindy3 Fmnl1 Slc16a1 Zbtb20 Xpr1 Oxa1l Smim15 Ipo4 Gon4l
Med13l Fastkd3 Hycc2 Gpr174 Limk2 Scaf4 Ap1b1 Hdgfl2 Wdr35 Inafm2 BC005537 Sik2 Unc13a Atp5f1a Ubr2 Ago1 Vti1b Bsg Ap5m1 Tm2d2 Nat10 Ryr2 Esyt2 C2cd3 Abcb8
Mef2a Sepsecs Tti1 Sgpp1 Tcp11l2 Vgll4 Smndc1 Arhgap18 Taf4 Mia2 Sp4 Prpf31 Nt5c2 Trip12 Cdca2 Per3 Srsf11 Ep400 Gigyf1 Ap1g1 Cd3g Fosl2 Tacc2 Gtf3c3 Ndufc2
Hif1a Llgl1 Cnep1r1 Kat6b Septin9 Xirp1 Elp1 B3gnt2 Zfp568 Mrtfb Golga1 Gapvd1 Mbd6 Nrap Flt3l Bcap29 Pcca Bard1 H2-K1 Ckap4 Fuca2 Gnaq Atp8b2 Mtmr7 Runx2
Ralgps2 Srp19 Srrm2 Pcm1 Tmem19 Arap1 Cul5 Hrc Phf20 Herc2 Gimap1 Cd164 Papss1 Tm9sf1 Mbtps2 Rb1cc1 Cfl2 Sbf1 Sec62 Nherf1 Mark4 Alyref2 Plrg1 Cdk13 Tob2
Mrpl17 Zfp148 Gcc2 Tmem170b Camk2b Alpk3 Usp8 Fut4 Riok3 Coq10a Limd2 Paxip1 Crnkl1 Tgs1 Dcaf6 Gata4 Mapkapk2 Tfrc Ppp1r3e Bzw2 Mbnl3 Ranbp9 Sesn3 U2af2 Adipor2
Spcs3 Col15a1 Tarbp1 Egr1 Champ1 Cep95 Gpatch2 Tubgcp3 St3gal4 Armc8 Ccdc85b Stt3a Slc12a6 Seh1l Myo18a Rbm26 1110059E24Rik Thoc2 Atf7 Trappc11 Camk2n1 Tecpr2 Lrch1 Swap70 Celsr1
Nelfb Eri1 Mrpl24 Cpd Hmgcl B4galt1 Vwa8 Actn4 Mtbp Copb2 Zfp280d Stil Ubap2 Larp7 Sertad2 Pagr1a Sec16a Grk2 Gemin4 Ppp1r21 Pi4ka Cenpe Tmem62 Pxylp1 Kdm5d
Prdx6 Ftl1 Zbtb7b Stt3b Slc26a10 Cnbp Immt Macf1 Smim14 Dip2b Samm50 Kdm3a Mdn1 Cpt1a Cenpk Il16 Trim23 Tomm7 Cpeb3 Igf2r Phf8 Klhl24 Heatr5b Melk Ywhae
Ei24 Atad2b Iqsec1 Socs1 Lif Cpne1 Mrpl15 Srsf7 Kpna6 Clpx Zbtb11 Kdm2a Pias4 Sptssa Gng12 Tnfaip1 Qars1 Ddx5 Rassf5 Tap1 Tmco1 Zfp667 G6pdx Slit3 Bbx
Rnf111 Tnrc6a Ncstn Ltn1 Bdp1 Atp5pb Cry2 Epcip Cul4a Ddr1 Zfr Stxbp3 Gm20604 Ptbp3 Lrr1 Wbp1 Yod1 Fgfr1op2 Rnf145 Zbtb18 Tcf25 Rnf150 Tmbim6 Rsl1d1 Prps2
Tmem175 Prkcsh Unc93b1 Hsph1 Nras Zfp292 1810030O07Rik Lemd3 Btg2 Zfp281 Ercc3 Uqcr11 Fbxo11 Arfgap1 Dnajc16 Ly6e Epn1 Abcc9 Ttc17 Mlh3 Grap Foxo1 Kbtbd11 Nisch Snrnp200
St8sia4 Gprasp1 Cd4 Itga6 Wbp11 Sh3gl1 Rb1 Mov10 Rpa1 Sav1 Nktr Cog5 Fubp3 Zmym3 Rnf10 Trim44 Stard4 Gltp Cpsf4 Ccdc82 Vps52 Neurl3 Sec22b Ell Ahcyl1
Zmynd8 Pvr Sdhc Rapgef6 Kctd5 Rab21 Zmym4 Cmtr1 E2f7 Tap2 Timm44 Fry Ddx23 Kdm4c Ro60 Slc25a25 Cyp20a1 Rnf213 Cdip1 Kcnb1 Sema4d Ap2b1 Psmd11 Trim8 Syncrip
Opa3 Ube4b Magee1 Tmem143 Akap13 Mapk6 Gpr107 Zc3h18 Ttpal 1700123O20Rik Tsc22d3 Gatad2a Ahdc1 Dusp18 Exoc4 Tbc1d4 Rnf44 Gtpbp1 Supv3l1 Ncoa1 Ywhah Rap1b Stk26 Tob1 Stk24
Kdm5c Lmo7 Asph Npc2 Slc39a3 Etfa Cradd Ccdc85c Zfp213 Ets2 Nfrkb Smpd1 Stk38 Dhx30 Mrps18b Slc2a6 Zfp950 Erp29 Raly Dnmt3a Rabggtb Cic Vps13d Casp4 Csnk1a1
Cd44 Sec24c Usp31 Dlgap5 Tmx4 Etv5 Hnrnpr Borcs6 Dcp1a Lcor Eml4 Arel1 Taok1 Pkp1 Psme4 Rhoq Baz1b Dennd4b Rpl3l Vwa5a Chd4 Cul3 Dcaf13 Tln2 Ppm1d
Psmc2 Entpd5 Rsbn1 Syvn1 Ccar2 Bcl2l1 Nr1d1 Xbp1 Spg7 Eif2ak4 Prrc2c Nkrf Rubcn Socs4 Lrp10 Rnaseh2b Nfat5 Kif23 Arih1 Neu3 Ncbp3 Slc35f2 Grap2 Hand2 Trmt11
Lrrc58 Psma3 Rps6kb1 Dedd Socs2 Zfp280b Pde11a Pola1 Zbtb37 Iqgap1 Phip Hdac3 Ptgfrn Ranbp2 Banp Pde4dip Casp8ap2 BC005561 Acin1 Atxn7l3 Supt16 Bcl2l11 Hyal1 Iars2 Suclg1
Zfp219 Klhdc2 Osbp Cog7 Larp1 Cep295 Ncor2 G3bp2 Ubl7 Pdk3 Entpd6 Anxa2 Ccser2 Smarca5 Fto Eif3a Ikbkb Ndst1 Rbm15b Crtam Chmp7 Hnrnpab Kif4 Grk5 Nup98
Il2rb Gtf2h1 Gyg1 Prmt2ip Slc43a2 Strn Ambra1 Tmem164 Homez Jagn1 Mtch2 Klhl34 Trmt10a Tm9sf2 Map3k2 H2-Q4 Nab1 Rundc1 Ndufv3 Slc2a1 Cyb5r3 Klhl30 Pde4a Gdpgp1 Nelfa
Zwint Slf2 Lrpprc Tbkbp1 Kif5b Casp2 Arhgef7 Stag2 Ppp2r5d Lcmt1 Gm2a Cacfd1 Nucb1 Smarcad1 Rasal3 Tnpo2 Usp15 Brd10 Paics Ppil3 Snrpb Slc35f6 Ints6 Plk4 Dhx33
Rbm43 Ube2d2a Brd8 Metap1 Msh6 Hspb7 Pdcd6ip Ppp1ca Ankrd44 Gpr68 Mmadhc Lynx1 Pcnt Cd82 Nucb2 Slc25a20 Dst Vps35l Psmd14 Bcl2l2 Nup107 Kif11 Zdhhc17 Acadsb Fam174b
Dnaja2 Slc2a3 Slc1a5 B230219D22Rik Trrap Zfp831 Tmem237 Sbno1 Kcna3 Nfs1 Rabgap1 Cdk11b Pcgf6 Plekho2 Brd1 Epcam Myo1c Atp1b3 Dctn4 Pakap Abcc8 Fam107b Nlk Sir2l1 Mark3
Klhl3 Arhgap5 Cers2 Fbxo5 Polr3a Kdm5b Tpi1 Sypl1 Synrg Dync1li2 Ptprc Ncapg2 Snx5 Dyrk1a Otud4 Axl Rrp1b Phf20l1 Rps6ka3 S100pbp Pitpna Prrc2a Adnp2 Acvr1b Socs5
Prr5 Prmt5 Pkn1 Ramp2 Brms1l Zwilch Hbs1l Arf6 Pm20d2 Rab33b Jak3 Gars1 Galk1 Dcp2 Fen1 Nek9 Gfm2 Elk4 Prdm1 Ccdc141 Etnk1 Tlk2 Sema7a Cpsf6 Tns1
Terf2 Esco2 Scarb1 Adhfe1 Fbxl5 Stat4 Ppard Eif4g1 Trp53inp1 Rab3gap2 Otub1 Dmxl2 Vmp1 U2surp Crkl Cdc5l Gprin3 Smg8 Kif2a Ttc3 Rbm25 Actb Tpcn1 Bpnt2 Ablim1
Dlc1 Selenoi Irf8 Atl2 Slc41a1 Arhgap1 Flcn Fam3c Sfxn5 Ccne1 Pabpc1 Cdc42ep1 Nf2 Ranbp6 Prpf6 Sc5d Nfx1 Cbfb Abca2 Ptger4 Dmtf1 Tspyl3 Mcm10 Htt Ndrg2
Skp1 Trappc8 Bcas3 Tasor Vcpip1 Gucy2e Dusp16 Nefh Osbpl8 Gpm6b Akap11 Eif4enif1 Ern1 Chd7 Spag9 Parvb Edrf1 Ccnd2 Pou2f2 Uqcrc1 Mtx1 Nemp2 Tbrg4 Dctn1 Trip11
Ppat Bmp2k Exoc2 Prkacb Mllt3 Tcerg1 Camsap2 Rabgap1l Cwc15 Ipcef1 Gbp8 Tmem127 Ints3 Esyt1 Sptan1 Ube2d3 Lss Dido1 Ifnar1 Etv6 Rrm1 Spryd7 Ubr7 Fus Tab2
Spsb1 Tbk1 Ercc2 Ankrd6 Id3 Taf5 Parp14 Soat1 4833420G17Rik Pik3r1 Tmem165 Sri Erf Gpld1 Suco Coq3 Pkdcc Abi2 Baz1a Lmnb1 Polr3e Gfpt1 Il4ra Ash1l Zmym1
Mecp2 Nsd1 Prelid1 Klf3 Ndrg3 Map3k12 Utrn Zbtb44 Dipk1a Farsb Psmd8 Nsun2 Manea Tagln2 Coa5 Tusc1 Jpt1 Cacna1c Ttll4 N4bp2l1 Pim1 Necap2 Ybx1 Bmpr1a Ide
Tcf7 Bhlhe40 Tcp1 Aacs Mto1 Kmt2a Nabp1 Pmm2 Hbp1 Prmt9 Gaa Aopep Tpp1 Nup155 Obsl1 Rbm5 Lsm14b Ccna2 Bub1b Bcl11b Eif4e Disp1 Inpp5e Fnta Rasl2-9
Atp6v1b2 Akap10 Slc4a3 Gmnn Snx6 Psme2b Arhgef18 Tln1 Fhod1 Smurf2 Epb41 Myo6 Espn Zfyve9 Zfp985 Dnaja3 Srpk1 Skil Celf1 Surf1 Znrf1 Pdzd8 Dhrs4 Mars1 Dtx3l
Lin9 Pcdh7 Ubqln2 Kdm3b Slc44a2 Ssh2 Cks1b Pdgfd Ctnnb1 Mlx Trim28 Srp14 Prrt2 Gm57857 Abcb7 Rasa3 Oxsr1 Nolc1 Il6st Rap1gds1 Heg1 Tmem63a Ndst2 Ddb1 Lmbr1l
Ap4e1 Dlg4 Psap Ccnt2 Mtch1 Dock10 Slc31a1 Slc35b2 Adcy6 Pip5k1a Pum2 Malsu1 Nrros Sf1 Erlin1 Ammecr1 Bcor S100a1 Rbm20 Irf2bp2 Fam91a1 Hivep3 Wdfy3 Zyg11b Ssr2
Ttn Gba2 Fbxo28 Adcy3 Crip2 Dock2 Atr Cep192 Nucks1 Kif3b Snn Pdk2 Ythdc2 Acaa2 Eif4h Usf3 Mtf2 P2rx4 Tmem245 Pura Nectin2 Washc5 Tlr6 Clk4 Nbr1
Ogdh Fli1 Zmat5 Sos1 Ms4a6d Ddx24 Dguok Foxo3 Itga3 Zfp451 Ddit3 Nt5dc1 Acvrl1 H3c14 Pgrmc2 Ube2l3 Pycard Stx5a Eif3d Ckap5 Kmt2d Kif13a Cdk5 Zfp608 Polm
Upf2 Aak1 Elavl1 Pdxdc1 Tnfrsf1b Cav1 Trpc4ap Dync1i2 Klhl31 Sugp1 Plk3 Ago3 Klhl42 Taf6 Nek4 Pfkp Rabgef1 Chmp5 Rab5a Rad51c Nrn1 Rictor Birc6 Dyrk2 Nom1
Ergic2 Acacb Dusp22 Isoc1 Tmem135 Clcf1 Ddhd1 Plec Psmd4 Pde2a Tent2 Kcnk5 Oplah Armcx4 Sigirr Taldo1 Ak4 Tgm2 Uqcc1 Gja1 Atp6v1c1 Smc6 Plcl2 Slc30a1 Lama4
Mxi1 Mpst Mthfr Ifrd1 Jak2 Arf4 Ndufb8 Cryab Cdyl Vhl Cds2 Eif2ak3 Sin3a Cdc25c Eif3h Kpna3 Inpp5b Bcl3 Ndfip1 Cpm Gfer Tmed5 Atg12 Gstcd Jarid2
Lrrc41 Malt1 Psmb1 Gab2 Tmem250 Lrwd1 Slc25a12 Golph3l Grsf1 Capza2 Bik Oxsm Acat1 Prpf40a Ralgps1 Nr4a2 Fubp1 Tgfbr3 Zcrb1 Prdm2 Lyn Tiam1 Ptbp1 Gosr2 Maf1
Anln Mapk14 Nr4a1 Pgap2 Rapgef4 Ecpas Vim Rbm27 Edem1 Nup205 Nup58 Mlxip Rnf214 Dock8 Lrrc32 Matr3 Clpb Acot11 Gfus Mief1 Cacna2d2 Nckap1 Hipk2 Uggt1 Eml3
Apaf1 Otud5 Ppm1g Ivd Dnm1l Tdrd7 Idh1 Galnt7 Ppp3cc Mau2 Brd4 Wdr91 Togaram1 Zfp871 Slmap Rab40c Yjefn3 Copg1 Magi3 Slc10a3 Pip5k1b Asb2 Hspd1 Srrt Farp2
Mdh1 Slc1a4 H1f0 Pml Spast Cdc37l1 Ctps2 Sall2 Gatm Pank3 Lrrc42 Osbpl9 Sap130 Wbp1l Foxm1 Tceanc2 Xpo4 Tmem147 Tatdn2 Tbc1d30 Akt1s1 Ahi1 Zxdb Trim24 L3mbtl3
Sla Slc6a6 Nfya Clint1 Sqle Ankfy1 Prkaa2 Ehmt2 Dnmt1 Ing4 Hipk3 Tfg Atp13a3 Itpk1 Ppa2 Plekha2 Lats1 Slbp Il7r H1f2 Eef2k Magt1 Alpk2 Mdh2 Tollip
Eln Kremen2 Sp1 Grk6 Skp2 Ndufs8 Crls1 Srpk2 Irf1 Grb14 Pias2 Miga1 Acot1 Dennd4c Ppp1r16b Ppp1r3b Ankrd49 Dpysl2 Ndufb7 Jmjd1c Wdr5 Znrf3 Rspry1 Ncapg Mmgt1
Sdr39u1 Zmpste24 Nufip2 Tmem248 Atp2a3 Elk3 Rhot1 Mapk1 Socs7 Mgat4b Pdpk1 Tbc1d5 Mcm4 Ppp6r1 Eif4g2 Smad3 Klhl9 Tcta Ube2q2 Nsun6 Bach1 Myo1b Ctnna1 Rnpep Fchsd2
Sdf4 Ppp6c Polr3k Cep170 Cand2 Dysf Acbd3 Stard3 Tapbp

Targets supported by HITS-CLIP, Western Blot (1):
Arhgap19

Targets supported by HITS-CLIP, qCLASH (18):
- Chmp1b2 (charged multivesicular body protein 1B2)
- Trim33 (tripartite motif-containing 33)
- Pcbp1 (poly(rC) binding protein 1)
- Atxn2l (ataxin 2-like)
- Cdca3 (cell division cycle associated 3)
- Hmox1 (heme oxygenase 1)
- Prpf8 (pre-mRNA processing factor 8)
- Aars1 (alanyl-tRNA synthetase 1)
- Ubfd1 (ubiquitin family domain containing 1)
- Strn3 (striatin, calmodulin binding protein 3)
- Srgap2 (SLIT-ROBO Rho GTPase activating protein 2)
- Atp1a1 (ATPase, Na+/K+ transporting, alpha 1 polypeptide)
- Sf3b3 (splicing factor 3b, subunit 3)
- Raver1 (ribonucleoprotein, PTB-binding 1)
- Ap2a2 (adaptor-related protein complex 2, alpha 2 subunit)
- Eif4b (eukaryotic translation initiation factor 4B)
- Uhmk1 (U2AF homology motif (UHM) kinase 1)
- Cd81 (CD81 antigen)

Targets supported by Western Blot (2):
- Sh3pxd2a (SH3 and PX domains 2A)
- Pak4 (p21 (RAC1) activated kinase 4)

Targets supported by qCLASH (16):
- Aspscr1 (ASPSCR1 tether for SLC2A4, UBX domain containing)
- Cdc50a (cell division cycle 50 P4-ATPase accessory subunit A)
- Cep135 (centrosomal protein 135)
- Hoxc8 (homeobox C8)
- Igfbp7 (insulin-like growth factor binding protein 7)
- Med1 (mediator complex subunit 1)
- Nhsl1 (NHS like 1)
- Nup54 (nucleoporin 54)
- Pfkl (phosphofructokinase, liver, B-type)
- Pisd (phosphatidylserine decarboxylase)
- Reps1 (RalBP1 associated Eps domain containing protein)
- Ror2 (receptor tyrosine kinase-like orphan receptor 2)
- Rpl7 (ribosomal protein L7)
- Taf1d (TATA-box binding protein associated factor, RNA polymerase I, D)
- Twf1 (twinfilin actin binding protein 1)
- Wrnip1 (Werner helicase interacting protein 1)
